Disease: Peritoneal Neoplasms
Species: Homo sapiens
Database: DisGeNET, curated associations
UMLS: C0031149
Class: Neoplastic Process

Associated genes (10):
- CALB2 (calbindin 2): score 0.30; CTD; 1 papers
- CTNNB1 (catenin beta 1): score 0.30; CTD; 1 papers
- MLANA (melan-A): score 0.30; CTD; 1 papers
- MCAM (melanoma cell adhesion molecule): score 0.30; CTD; 2 papers
- MUC1 (mucin 1, cell surface associated): score 0.30; CTD; 1 papers
- SLC2A1 (solute carrier family 2 member 1): score 0.30; CTD; 1 papers
- VIM (vimentin): score 0.30; CTD; 1 papers
- WT1 (WT1 transcription factor): score 0.30; CTD; 1 papers
- PDPN (podoplanin): score 0.30; CTD; 1 papers
- IGF2BP3 (insulin like growth factor 2 mRNA binding protein 3): score 0.30; CTD; 1 papers
